Organism: Sus scrofa
Source: Gene Ontology annotations
Aspect: biological process
Evidence codes: IBA biological aspect of ancestor; IEA electronic annotation

Genes annotated directly (1):
- DCTN3 (dynactin subunit 3): involved in, IEA; IBA

Genes annotated directly: involved in, IBA (9):
- SEPTIN5 (septin 5)
- SEPTIN4 (septin 4)
- SEPTIN2 (septin 2)
- SEPTIN11 (septin 11)
- SEPTIN14 (septin 14)
- SEPTIN10 (septin 10)
- SEPTIN7 (septin 7)
- SEPTIN9 (septin 9)
- SEPTIN1 (septin 1)

Further genes annotated to more specific terms (59):
- SPART (spartin)
- KIF20A (kinesin family member 20A)
- SNX33 (sorting nexin 33)
- PDCD6IP (programmed cell death 6 interacting protein)
- INCENP (inner centromere protein)
- SNX9 (sorting nexin 9)
- CIT (citron rho-interacting serine/threonine kinase)
- SNX18 (sorting nexin 18)
- KIF4A (kinesin family member 4A)
- RTKN (rhotekin)
- ECT2 (epithelial cell transforming 2)
- KLHDC8B (kelch domain containing 8B)
- LUZP1 (leucine zipper protein 1)
- LZTS2 (leucine zipper tumor suppressor 2)
- MITD1 (microtubule interacting and trafficking domain containing 1)
- IQGAP3 (IQ motif containing GTPase activating protein 3)
- SPIRE2 (spire type actin nucleation factor 2)
- JTB (jumping translocation breakpoint)
- CHMP2B (charged multivesicular body protein 2B)
- MTMR4 (myotubularin related protein 4)
- CNTROB (centrobin, centriole duplication and spindle assembly protein)
- IQGAP1 (IQ motif containing GTPase activating protein 1)
- SPAST (spastin)
- ROCK1 (Rho associated coiled-coil containing protein kinase 1)
- CFL1 (cofilin 1)
- ZFYVE19 (zinc finger FYVE-type containing 19)
- ALKBH4 (alkB homolog 4, lysine demethylase)
- SPIRE1 (spire type actin nucleation factor 1)
- CHMP1A (charged multivesicular body protein 1A)
- ANK3 (ankyrin 3)
- CHMP4A (charged multivesicular body protein 4A)
- CENPA (centromere protein A)
- ARF1 (ADP ribosylation factor 1)
- NUSAP1 (nucleolar and spindle associated protein 1)
- VPS4B (vacuolar protein sorting 4 homolog B)
- CHMP6 (charged multivesicular body protein 6)
- CEP55 (centrosomal protein 55)
- CHMP5 (charged multivesicular body protein 5)
- SHCBP1L (SHC binding and spindle associated 1 like)
- IQGAP2 (IQ motif containing GTPase activating protein 2)
- MTMR3 (myotubularin related protein 3)
- IER3IP1 (immediate early response 3 interacting protein 1)
- ARL3 (ADP ribosylation factor like GTPase 3)
- ORC4 (origin recognition complex subunit 4)
- PLK1 (polo like kinase 1)
- BIRC5 (baculoviral IAP repeat containing 5)
- CUL7 (cullin 7)
- VPS4A (vacuolar protein sorting 4 homolog A)
- RACGAP1 (Rac GTPase activating protein 1)
- ZFYVE26 (zinc finger FYVE-type containing 26)
- MAP9 (microtubule associated protein 9)
- SPTBN1 (spectrin beta, non-erythrocytic 1)
- ACADS (acyl-CoA dehydrogenase short chain)
- CHMP2A (charged multivesicular body protein 2A)
- A0A287AAJ8
- UNC119 (unc-119 lipid binding chaperone)
- A0A287BRC5
- RHOA (ras homolog family member A)
- AURKB (aurora kinase B)

GO term: cytoskeleton-dependent cytokinesis
A cytokinesis that involves the function of a set of proteins that are part of the microfilament or microtubule cytoskeleton.
Identifier: GO:0061640
Parent terms: is a cytokinesis
Child terms with annotated genes: mitotic cytokinesis (53); assembly of actomyosin apparatus involved in cytokinesis (5); meiotic cytokinesis (5); cleavage furrow formation (8); cleavage furrow ingression (2); contractile ring contraction (1); actomyosin contractile ring organization (5)
